myeloid sarcoma
Rattus norvegicus, Alliance of Genome Resources disease annotations

An extramedullary tumor of immature MYELOID CELLS or MYELOBLASTS. Granulocytic sarcoma usually occurs with or follows the onset of ACUTE MYELOID LEUKEMIA.

Identifier: DOID:8683
Synonyms: Chloroma; chloromas; Extramedullary Myeloid Cell Tumor; extramedullary myeloid tumor; Granulocytic Sarcoma; Granulocytic Sarcomas
Parent terms: is a sarcoma; is a hematologic cancer; is a myeloid leukemia
Evidence codes: IEA electronic annotation

Associated genes (3):
- Kras (KRAS proto-oncogene, GTPase): implicated via orthology, IEA based on KRAS (Hsa)
- Ccr2 (C-C motif chemokine receptor 2): marker via orthology, IEA based on CCR2 (Hsa)
- Pdgfra (platelet derived growth factor receptor alpha): implicated via orthology, IEA based on PDGFRA (Hsa)
